Set: 11965536-Table3
Species: Homo sapiens
Database: Harmonizome dataset GeneSigDB Published Gene Signatures
Study: PMID:11965536
Link: http://genesigdb.org/genesigdb/signaturedetail.jsp?signatureId=11965536-Table3
Set type: PubMedID
Association: gene-PubMedID associations by PubMedID of publication reporting gene signature
Measurement: association by data aggregation

Genes (22):
ALDH1A3, AREG, CCND2, CDH1, CLDN7, CTNNAL1, DDR1, GJB5, GSTP1, IL1RN, ITGA3, JUP, KLK10, KRT15, KRT16, KRT17, LAD1, LAMA3, SDC1, TNF, TNFAIP3, TUBA4A
